Kidney_CT2_Monocyte Derived Cell
Homo sapiens, Harmonizome dataset HuBMAP ASCT+B Augmented with RNA-seq Coexpression

Set type: cell type
Association: gene-cell type associations from curated genetic association studies
Measurement: association by various assays and literature curation

Genes (19):
- HLA-DRB1 (major histocompatibility complex, class II, DR beta 1)
- TYROBP (transmembrane immune signaling adaptor TYROBP)
- MS4A7 (membrane spanning 4-domains A7)
- FCGR3A (Fc gamma receptor IIIa)
- IGSF6 (immunoglobulin superfamily member 6)
- MSR1 (macrophage scavenger receptor 1)
- CD14 (CD14 molecule)
- HLA-DQA1 (major histocompatibility complex, class II, DQ alpha 1)
- HCK (HCK proto-oncogene, Src family tyrosine kinase)
- CSF2RA (colony stimulating factor 2 receptor subunit alpha)
- CYBB (cytochrome b-245 beta chain)
- LILRB2 (leukocyte immunoglobulin like receptor B2)
- MNDA (myeloid cell nuclear differentiation antigen)
- TRPM2 (transient receptor potential cation channel subfamily M member 2)
- ITGAX (integrin subunit alpha X)
- MS4A6A (membrane spanning 4-domains A6A)
- LILRB4 (leukocyte immunoglobulin like receptor B4)
- FGD2 (FYVE, RhoGEF and PH domain containing 2)
- MPEG1 (macrophage expressed 1)
